Set: small GTPase mediated signal transduction (GO:0007264)
Species: Caenorhabditis elegans
Database: WormEnrichr library GO Biological Process 2018
Set type: genes annotated to a Gene Ontology biological process

Genes (13):
ksr-2, cav-1, pac-1, plx-1, rrc-1, lin-45, mek-2, eor-1, mpk-1, ksr-1, ced-10, bar-1, eor-2
